Organism: Homo sapiens
Source: BloodGen3 blood transcription modules
Method: co-expression across 16 blood transcriptome conditions

Genes (15):
ABHD8, ATP2A3, ATP6AP1, DCUN1D3, ENKD1, LOC90835, LRCH4, PIAS4, RNPEP, SCYL1, SIPA1, TMUB2, TRABD, UNC119, VPS16

Module: M14.73
Module aggregate: A32
